leukocyte adhesion deficiency
Homo sapiens, Harmonizome dataset DISEASES Text-mining Gene-Disease Association Evidence Scores

OMIM mapping confirmed by DO. [SN]. (Human Disease Ontology, DOID_6612)

Set type: disease
Association: gene-disease associations from automated text-mining of biomedical literature
Measurement: association by text-mining

Genes (92):
FERMT3, ITGB2, SLC35C1, ITGAL, RASGRP2, ITGAM, GMDS, RASGRP1, FERMT1, ITGB8, FERMT2, ITGAD, ITGA4, ITGB6, ITGB7, ICAM1, SELL, TLN1, PTTG1IP, FUT7, ITGB4, NRXN2, CD47, ANO6, POFUT1,
ARHGEF1, SELE, RDX, PLEK, FCGR1A, MSN, DECR1, CLEC7A, SELP, FUT1, ICAM2, VPS33B, EZR, FUT8, NEUROD1, CCL19, VCAM1, EPB41, ZFX, MYLK, SELPLG, SPN, NOTCH1, CCL21, LIG3,
GALE, DCLRE1C, ITGB3, CD34, PGK1, PIGA, CARD9, TADA1, CD58, RAC3, RAC1, EEF1A1P6, IRAK4, DCLK3, LPP, SEC23B, DNM2, FGR, CCR4, CSN3, LRPAP1, PKLR, CD44, LBP, NID1,
EEF1A1, FCGR3A, TBXA2R, MPO, PKM, IL17A, CSF2, C5AR1, VAV1, RAC2, CR1, NBPF10, ICAM3, CD4, CXCL8, FUT2, LTF
